Organism: Homo sapiens
Source: Enrichr library Orphanet Augmented 2021
Set type: genes associated with a disease
Resource: http://www.orphadata.org/

Genes (101):
- ITGAM (integrin subunit alpha M)
- DPEP2 (dipeptidase 2)
- ITGAX (integrin subunit alpha X)
- S100A12 (S100 calcium binding protein A12)
- HBD (hemoglobin subunit delta)
- LILRB2 (leukocyte immunoglobulin like receptor B2)
- FGL2 (fibrinogen like 2)
- LCP2 (lymphocyte cytosolic protein 2)
- MYO1F (myosin IF)
- FCN1 (ficolin 1)
- MNDA (myeloid cell nuclear differentiation antigen)
- PRF1 (perforin 1)
- EPB42 (erythrocyte membrane protein band 4.2)
- AQP9 (aquaporin 9)
- GIMAP4 (GTPase, IMAP family member 4)
- CD300LF (CD300 molecule like family member f)
- IGKC (immunoglobulin kappa constant)
- FCER1G (Fc epsilon receptor Ig)
- SIGLEC9 (sialic acid binding Ig like lectin 9)
- HK3 (hexokinase 3)
- CX3CR1 (C-X3-C motif chemokine receptor 1)
- GIMAP5 (GTPase, IMAP family member 5)
- S100A8 (S100 calcium binding protein A8)
- IGHA1 (immunoglobulin heavy constant alpha 1)
- FCER1A (Fc epsilon receptor Ia)
- GIMAP6 (GTPase, IMAP family member 6)
- PECAM1 (platelet and endothelial cell adhesion molecule 1)
- C1orf162 (chromosome 1 open reading frame 162)
- F13A1 (coagulation factor XIII A chain)
- IGLC2 (immunoglobulin lambda constant 2)
- CD163 (CD163 molecule)
- SLA (Src like adaptor)
- PTGDR (prostaglandin D2 receptor)
- P2RY14 (purinergic receptor P2Y14)
- P2RY13 (purinergic receptor P2Y13)
- ADGRE3 (adhesion G protein-coupled receptor E3)
- HBA1 (hemoglobin subunit alpha 1)
- LST1 (leukocyte specific transcript 1)
- CEACAM3 (CEA cell adhesion molecule 3)
- FPR1 (formyl peptide receptor 1)
- HCK (HCK proto-oncogene, Src family tyrosine kinase)
- AIF1 (allograft inflammatory factor 1)
- FPR2 (formyl peptide receptor 2)
- FCGR3B (Fc gamma receptor IIIb)
- GAPT (GRB2 binding adaptor protein, transmembrane)
- LTF (lactotransferrin)
- RGS18 (regulator of G protein signaling 18)
- MPEG1 (macrophage expressed 1)
- GGTA1P
- TYROBP (transmembrane immune signaling adaptor TYROBP)
- ALOX5 (arachidonate 5-lipoxygenase)
- PF4 (platelet factor 4)
- CR1 (complement C3b/C4b receptor 1 (Knops blood group))
- CYBB (cytochrome b-245 beta chain)
- CA1 (carbonic anhydrase 1)
- MS4A7 (membrane spanning 4-domains A7)
- CD14 (CD14 molecule)
- TLR8 (toll like receptor 8)
- CXCR1 (C-X-C motif chemokine receptor 1)
- PLEK (pleckstrin)
- MS4A6A (membrane spanning 4-domains A6A)
- SLC11A1 (solute carrier family 11 member 1)
- HBB (hemoglobin subunit beta)
- FGR (FGR proto-oncogene, Src family tyrosine kinase)
- GIMAP8 (GTPase, IMAP family member 8)
- IGHG2 (immunoglobulin heavy constant gamma 2 (G2m marker))
- JAML (junction adhesion molecule like)
- GIMAP1 (GTPase, IMAP family member 1)
- NFAM1 (NFAT activating protein with ITAM motif 1)
- HBA2 (hemoglobin subunit alpha 2)
- DEFA3 (defensin alpha 3)
- HBM (hemoglobin subunit mu)
- FCGR2A (Fc gamma receptor IIa)
- SPI1 (Spi-1 proto-oncogene)
- CD93 (CD93 molecule)
- SELP (selectin P)
- ALAS2 (5'-aminolevulinate synthase 2)
- AHSP (alpha hemoglobin stabilizing protein)
- NCF4 (neutrophil cytosolic factor 4)
- CLEC7A (C-type lectin domain containing 7A)
- GNLY (granulysin)
- TREML1 (triggering receptor expressed on myeloid cells like 1)
- CD300A (CD300a molecule)
- GZMH (granzyme H)
- CEACAM4 (CEA cell adhesion molecule 4)
- PPBP (pro-platelet basic protein)
- S100A9 (S100 calcium binding protein A9)
- CLEC12A (C-type lectin domain family 12 member A)
- RNASE6 (ribonuclease A family member 6)
- AOAH (acyloxyacyl hydrolase)
- GIMAP7 (GTPase, IMAP family member 7)
- LYZ (lysozyme)
- BIN2 (bridging integrator 2)
- LRRC25 (leucine rich repeat containing 25)
- FCGR3A (Fc gamma receptor IIIa)
- DEFA1 (defensin alpha 1)
- LILRA1 (leukocyte immunoglobulin like receptor A1)
- CSF3R (colony stimulating factor 3 receptor)
- IGHM (immunoglobulin heavy constant mu)
- CSF1R (colony stimulating factor 1 receptor)
- FCGR2C (Fc gamma receptor IIc (gene/pseudogene))

Gene list: Beta-thalassemia intermedia ORPHA:231222
